spermatogenic failure 83
Danio rerio, Alliance of Genome Resources disease annotations

A spermatogenic failure characterized by asthenozoospermia and multiple flagella morphological defects due to loss in the inner dynein arms that has material basis in homozygous mutation in the DNALI1 gene on chromosome 1p34.3.

Identifier: DOID:0070582
Synonyms: SPGF83
Parent terms: is a autosomal recessive disease; is a spermatogenic failure; is a Asthenozoospermia
Evidence codes: IEA electronic annotation

Associated genes (1):
- dnali1 (dynein, axonemal, light intermediate chain 1): implicated via orthology, IEA based on DNALI1 (Hsa)
